Organism: Homo sapiens
Source: ChEA3 tissue library, urinary
Content: genes co-expressed with the factor in samples of this tissue

Co-expressed genes (300):
HNRNPA1P54, USP8, AP4S1, OPRD1, ZNF793, ZNF506, ZBTB8B, CEP43, HINFP, ZNF674, FAM221A, KIR3DX1, PAAF1, C2orf81, SAG, MTO1, FAM227A, GPR82, ZNF774, XPNPEP3, RPS6KA5, C3orf62, TCEANC2, RP11-111M22.2, GTF2IRD2,
ZNF549, ZNF8, ZNF814, SCAI, KCNA7, CYP1A2, ZNF568, CTCFL, MPV17L, RP11-307A17.2, SLC27A5, ZNF397, OR7D2, GFOD2, RAD51D, GK5, C12orf76, TMEM236, C5AR2, BCAS4, MLANA, KCNB1, ZNF891, MOGAT3, TAF8,
ZNF70, GOSR1, ZNF347, CFAP107, ADGRD2, MAPKAPK5, A1BG, VPS53, METTL21A, TLCD2, CNKSR3, ZNF726, ORC4, ZNF431, PXMP4, MYCBPAP, ZNF829, PCDHA9, HELB, NPFFR1, SLC25A45, RILPL1, ZNF268, LRCH3, ZNF556,
ZNF765, CEACAM8, TCF23, ARL17B, MRNIP, ZNF557, ELMOD3, ZNF273, WTIP, SLC26A8, CTD-2521M24.4, ZNF835, RNFT2, ZNF470, FBXO48, RP11-169L17.3, SLC60A2, CRX, CLN5, RBM28, WDR31, RP11-586D19.1, ZNF169, ZBTB25, CA6,
RILPL2, SLC35A3, DNAAF1, PTGES3L, SFT2D2, SLC24A4, AGO3, ZKSCAN3, HEMK1, GRM6, TSLIG3C, MPLKIP, PCBD2, DNAL1, FRRS1L, PCSK7, ZNF429, PCDHGA8, SPN, NEK5, CHST12, TAS2R4, P2RX5-TAX1BP3, KCTD19, ZNF843,
MRPS17P1, MORN3, RBM22P2, SCAND2P, TMEM266, HERC4, RP11-270M14.1, IL12RB1, RP11-286N22.8, SSTR2, ZNF490, RP11-386I23.1, SPP2, CFAP97D1, ZNF37BP, CSF2RA, ZNF382, CASP16P, ZNF665, RNF115, SVOP, CA5B, ZNF844, ZNF264, PCDHB1,
EFCAB11, CNR2, ZNF587, LRTOMT, BEND2, NIBAN3, NLRP12, SLC25A16, MS4A10, FUT2, CATSPER2, MYH7B, CTRC, DRC8, ZNF383, DRAXIN, AACS, PDE12, ASB18, GPALPP1, AGBL2, FBXL18, LYRM7, PSMG4, ZBTB8A,
FAM9C, ARL11, CERS5, ZNF788P, GALR1, CHST6, EFCAB5, PLEKHD1, RP11-15G8.1, STRC, RP11-44F14.1, CTD-2206N4.4, PRAM1, HAMP, HCAR1, UQCRHL, LRRD1, CIMIP5, ZCCHC8, KIAA1328, PIGL, TMEM182, CSPG4P12, ZNF99, ZC3H12D,
NOS2P3, ZNF430, ZFP14, C1orf167, L2HGDH, SMG1P7, SAR1B, POM121L7P, SLC19A4P, ZNF562, THAP6, TTC16, CFLAR, SNX29P2, IARS2P1, TRMT10B, OR51E2, ZNF483, KIF6, CTD-3006G17.2, ZNF675, LRRC57, SLC13A5, GABPB2, TMEM239,
RP11-226E21.4, TRAPPC2, LINC02210, NRDE2, TOR1AIP2, WDR97, CCDC38, CBFA2T2, POLR2J3, WBP2NL, CRYBB2P1, ECT2L, CYB5R5, DHODH, STKLD1, CLK3, CTB-134H23.3, WDR93, FAM186A, SPIRE2, GFI1B, ZBTB3, CLN3, DZANK1, MPIG6B,
ZNF546, RPLP0P2, CA5A, DNAJC24, TERB1, ZNF445, KIN, RDH13, CRLF3, OLA1P3, RP1-217P22.2, BNIP3P28, TMEM67, SH2D3A, BLOC1S6, IZUMO2, TRIM72, TMEM192, LY9, FCAR, CIBAR1P2, NSRP1, BCL2L14, RP11-570L14.1, FTO,
RP11-1016B18.1, AC016712.1, USHBP1, MEFV, NKAP, ZNF713, RP3-499B10.3, RP4-701O16.5, P2RX4, CNDP1, CCR4, TCEANC, GNRHR2, DAND5, SV2C, MTPAP, RP11-551L14.4, SMYD4, CTD-2026D20.3, RP11-10O17.1, RSPH3, CCDC27, FAAP24, HOATZ, RP11-266L9.1

Transcription factor: ZNF26 (zinc finger protein 26)
